# methionyl glutamyl tRNA synthetase complex

Organism: Dictyostelium discoideum
Source: Gene Ontology annotations
Aspect: cellular component
Evidence codes: IBA biological aspect of ancestor; ISS sequence or structural similarity

A complex consisting of methionyl- and glutamyl-tRNA synthetases. The tRNA synthetases present in the complex bind to their cognate tRNAs more efficiently than they do as monomers.

Genes annotated directly (2):
- metS (methionine-tRNA ligase): part of, ISS
- gluS (glutamate-tRNA ligase): part of, IBA

Identifier: GO:0017102
Parent terms: is a protein-containing complex; part of cytoplasm
